# GO0004563 beta n acetylhexosaminidase activity

Organism: Homo sapiens
Source: miEAA, miRWalk GO mature

microRNAs (2):
hsa-miR-26b-5p, hsa-miR-615-3p
